lipid storage
Dictyostelium discoideum, Gene Ontology annotations

The accumulation and maintenance in cells or tissues of lipids, compounds soluble in organic solvents but insoluble or sparingly soluble in aqueous solvents. Lipid reserves can be accumulated during early developmental stages for mobilization and utilization at later stages of development.

Identifier: GO:0019915
Synonyms: lipid retention; retention of lipids; sequestration of lipids; storage of lipids
Parent terms: is a nutrient storage
Child terms with annotated genes: lipid droplet formation (3)
Aspect: biological process
Evidence codes: IBA biological aspect of ancestor; IEA electronic annotation; IMP mutant phenotype

Genes annotated directly (4):
- DDB_G0274969 (phospholipid/glycerol acyltransferase): involved in, IMP PMID:32675052
- DDB_G0286581 (hypothetical protein): involved in, IEA
- DDB_G0287697 (hypothetical protein): involved in, IEA; IBA
- DDB_G0289081 (hypothetical protein): involved in, IMP PMID:32675052

Further genes annotated to more specific terms (2):
cdsA dgat1
